# calcium, potassium:sodium antiporter activity (GO:0008273)

Organism: Homo sapiens
Source: miEAA, GO Annotations indirect mature

microRNAs (138):
- hsa-miR-548t-3p
- hsa-miR-140-3p
- hsa-miR-183-5p
- hsa-miR-590-3p
- hsa-miR-4475
- hsa-miR-548ay-3p
- hsa-miR-939-3p
- hsa-miR-4426
- hsa-miR-3177-5p
- hsa-miR-371a-5p
- hsa-miR-5690
- hsa-miR-3664-3p
- hsa-miR-2467-5p
- hsa-miR-4793-3p
- hsa-miR-6807-5p
- hsa-miR-6720-5p
- hsa-miR-661
- hsa-miR-1292-3p
- hsa-miR-548aa
- hsa-miR-1270
- hsa-miR-1247-3p
- hsa-miR-6860
- hsa-miR-3975
- hsa-miR-6801-5p
- hsa-miR-1277-5p
- hsa-miR-196a-3p
- hsa-miR-29a-5p
- hsa-miR-4774-5p
- hsa-miR-4302
- hsa-miR-3166
- hsa-miR-4683
- hsa-miR-1245b-5p
- hsa-miR-190a-3p
- hsa-miR-6849-3p
- hsa-miR-658
- hsa-miR-548as-3p
- hsa-miR-410-3p
- hsa-miR-4647
- hsa-miR-508-5p
- hsa-miR-6851-3p
- hsa-miR-1285-3p
- hsa-miR-3622b-5p
- hsa-miR-371b-5p
- hsa-miR-142-5p
- hsa-miR-5011-5p
- hsa-miR-6808-5p
- hsa-miR-455-3p
- hsa-miR-519d-5p
- hsa-miR-6715a-3p
- hsa-miR-6516-5p
- hsa-miR-5699-3p
- hsa-miR-6086
- hsa-miR-1324
- hsa-miR-3142
- hsa-miR-548at-3p
- hsa-miR-3188
- hsa-miR-515-5p
- hsa-miR-5584-5p
- hsa-miR-548ap-3p
- hsa-miR-372-5p
- hsa-miR-5008-5p
- hsa-miR-10b-5p
- hsa-miR-6776-3p
- hsa-miR-6512-3p
- hsa-miR-6830-5p
- hsa-miR-561-5p
- hsa-miR-4768-3p
- hsa-miR-4775
- hsa-miR-6768-5p
- hsa-miR-4252
- hsa-miR-3187-5p
- hsa-miR-18b-3p
- hsa-miR-3914
- hsa-miR-373-5p
- hsa-miR-4490
- hsa-miR-944
- hsa-miR-4668-5p
- hsa-miR-4722-5p
- hsa-miR-6746-5p
- hsa-miR-4797-5p
- hsa-miR-4509
- hsa-miR-4649-3p
- hsa-miR-27b-5p
- hsa-miR-7157-5p
- hsa-miR-4733-5p
- hsa-miR-6884-5p
- hsa-miR-6771-5p
- hsa-miR-4474-5p
- hsa-miR-759
- hsa-miR-1827
- hsa-miR-7845-5p
- hsa-miR-6499-3p
- hsa-miR-4672
- hsa-miR-377-5p
- hsa-miR-339-5p
- hsa-miR-616-5p
- hsa-miR-10a-5p
- hsa-miR-624-3p
- hsa-miR-5588-3p
- hsa-miR-665
- hsa-miR-3924
- hsa-miR-4662b
- hsa-miR-7703
- hsa-miR-6828-5p
- hsa-miR-3613-3p
- hsa-miR-593-5p
- hsa-let-7c-3p
- hsa-miR-5590-3p
- hsa-miR-940
- hsa-miR-873-5p
- hsa-miR-511-3p
- hsa-miR-6083
- hsa-miR-6893-5p
- hsa-miR-620
- hsa-miR-4789-5p
- hsa-miR-5189-5p
- hsa-miR-510-5p
- hsa-miR-7977
- hsa-miR-4316
- hsa-miR-3922-5p
- hsa-miR-612
- hsa-miR-4695-5p
- hsa-miR-20b-3p
- hsa-miR-5586-3p
- hsa-miR-510-3p
- hsa-miR-5197-5p
- hsa-miR-340-5p
- hsa-miR-5695
- hsa-miR-556-5p
- hsa-miR-4433a-3p
- hsa-miR-4421
- hsa-miR-519e-5p
- hsa-miR-4310
- hsa-miR-485-5p
- hsa-miR-2114-5p
- hsa-miR-6089
- hsa-miR-766-3p
- hsa-miR-6720-3p
